Gene signatures from one study
Organism: Homo sapiens
Source: MSigDB 2026.2.Hs, chemical and genetic perturbations
Publication: Nakamura N et al., PMID 16491115

To identify tumor markers and differentiation markers for lung adenocarcinoma (AdC), we analysed expression profiles of 14,500 genes against three cases of type II alveolar epithelial cells, bronchiolar epithelial cells, and bronchial epithelial cells, respectively, and 10 cases of AdC cells isolated by laser capture microdissection. Hierarchical clustering analysis indicated that AdC cells and noncancerous lung epithelial cells are significantly different in their expression profiles, and that different sets of differentiation markers are expressed among alveolar, bronchiolar and bronchial epithelial cells. Nine genes were identified as being highly expressed in AdC cells, but not expressed in noncancerous lung epithelial cells. Sixteen genes were identified as differentiation markers for lung epithelial cells. Real-time RT-PCR analysis of 45 lung AdC cases further revealed that expression of four tumor markers in AdC cells was significantly higher than that in noncancerous lung cells and that expression of ten differentiation markers was retained in a considerable fraction of lung AdC cases. Five tumor markers and seven differentiation markers were not expressed in peripheral blood cells. Similarities and differences in expression profiles between normal epithelial cells from different lung respiratory compartments and AdC cells demonstrated in this study will be informative for the molecular diagnosis of lung AdC.

NAKAMURA_ALVEOLAR_EPITHELIUM
Differentiation markers for normal alveolar epithelium cells. Source: Table 3: Alv.
5 genes: CFD, CLDN5, HIGD1B, RARRES2, RFTN1

NAKAMURA_BRONCHIAL_AND_BRONCHIOLAR_EPITHELIA
Differentiation markers for normal bronchiolar and bronchial epithelial cells. Source: Table 3: Bio, Bia.
7 genes: CHD9NB, DNAAF1, DNAI2, DRC3, DRC9, FABP6, SCGB1A1

NAKAMURA_LUNG_CANCER
Genes up-regulated in lung adenocarcinoma cell lines and not expressed in non-cancerous lung epithelial cells. Source: Table 1.
9 genes: TOP2A, AURKA, ATP10B, MCM6, TFPI2, TM4SF4, COL11A1, XAGE1A, SCG5

NAKAMURA_LUNG_CANCER_DIFFERENTIATION_MARKERS
14 candidate differentiation markers in lung adenocarcinoma cells, noncancerous lung cells and peripheral blood cells. Source: Table 4.
13 genes: FABP6, DRC9, MUC4, SFTPB, DRC3, SCGB1A1, DNAI2, CLDN5, SFTPC, SFTPA2, HIGD1B, DNAAF1, RARRES2
